Organism: Rattus norvegicus
Source: DrugCentral

Targets (13):
- Adra1a (adrenoceptor alpha 1A): pKi 10.15; gpcr
- Htr1a (5-hydroxytryptamine receptor 1A): pKi 5.63; gpcr
- Htr2b (5-hydroxytryptamine receptor 2B): pIC50 4.38; gpcr
- Adra2b (adrenoceptor alpha 2B): pKi 9.4; gpcr
- Adra1d (adrenoceptor alpha 1D): pKi 9.7; gpcr
- Oprm1 (opioid receptor, mu 1): pKi 9.7; gpcr
- Adra2a (adrenoceptor alpha 2A): pKi 5.78; gpcr
- Htr2c (5-hydroxytryptamine receptor 2C): pIC50 4.38; gpcr
- Drd2 (dopamine receptor D2): pIC50 4.96; gpcr
- Adra1b (adrenoceptor alpha 1B): pKi 10; gpcr
- Htr2a (5-hydroxytryptamine receptor 2A): pKi 5.82; gpcr
- Adra2c (adrenoceptor alpha 2C): pKi 9.4; gpcr
- Csn2 (casein beta): pKi 9.44; unclassified

Compound: prazosin
